Organism: Homo sapiens
Source: Harmonizome dataset GeneRIF Biological Term Annotations
Set type: biological term
Association: gene-biological term associations from literature-supported statements describing functions of genes
Measurement: association by literature curation

Genes (20):
ANXA5 CASP8 CAT ERBB2 FAS FASLG FN1 HLA-DQB1 HLA-DRB1 HSPA4 MBL2 MIR149 MMP3 MUC5B NLRP3 SFTPA1 SMAD4 SOD1 TGFB1 TNF

Gene list: pneumoconiosis
An interstitial lung disease that is caused by the inhalation of dust. (Human Disease Ontology, DOID_10316)
